Organism: Caenorhabditis elegans
Source: WormEnrichr library GO Cellular Component AutoRIF Predicted zscore
Set type: genes predicted for the term from their co-expression with genes already linked to it

Genes (200):
acl-8 acs-13 akap-1 ama-1 attf-3 B0511.12 bath-40 bris-1 C01F1.6 C03H5.6 C10G11.6 C17H12.2 C32D5.10 cbd-1 cdk-12 ced-3 cept-2 chc-1 cip-2A clh-5 cmtr-1 cnk-1 cnt-1 csk-1 cyld-1
dab-1 daf-5 dagl-2 dgk-4 dhhc-8 dkf-2 dock-11 eat-6 efr-3 egg-6 egl-10 egl-27 egl-4 F13B12.6 F26F2.7 F28C1.3 F41H10.3 F45F2.10 F56C9.10 fcho-1 fmil-1 fnip-2 fzr-1 gck-4 gex-3
gld-1 gld-4 gldi-2 gpb-1 grk-2 gsox-1 hda-4 hecd-1 hmp-2 hpo-11 hrpu-1 hum-1 ida-1 ilcr-2 inpp-4B ints-1 itsn-1 K10C3.4 K11H12.9 kin-4 larp-1 lat-1 let-711 let-765 lin-36
lin-41 lip-1 lst-6 luc-7L3 M01B12.4 M03C11.3 M04F3.5 M106.2 maco-1 magu-1 marc-6 mask-1 max-2 mca-3 mel-28 mlst-8 mrck-1 mrp-4 mtm-10 mtm-6 nemp-1 nhl-2 npp-14 npp-7 npp-9
nsf-1 nte-1 nxf-1 par-3 par-4 phkg-1 pipp-4P pis-1 pitr-1 pkc-1 plx-1 pmr-1 pod-1 ppm-1.A pqn-20 pqn-59 pqn-87 psme-4 ptc-1 ptp-3 qui-1 R04E5.8 rabx-5 rbc-1 rbc-2
rbm-26 rde-12 reps-1 ret-1 rga-9 rimb-1 rme-8 rskn-1 scav-2 scc-2 sel-5 skn-1 slmp-1 snf-6 snrp-200 spc-1 spk-1 sptf-3 sqv-5 ssl-1 sumv-1 T04C9.1 T05H10.1 T19B4.5 T24B8.7
T28B11.1 taf-6.2 tat-5 tbc-8 tcer-1 trpp-9 tsct-2 tsg-101 tub-2 twk-2 uba-1 ubxn-3 unc-11 unc-116 unc-16 unc-18 unc-2 unc-26 unc-33 unc-34 unc-40 unc-71 usp-4 vab-1 vbh-1
vps-15 vps-35 vps-50 W04A8.6 wdfy-3 wnk-1 wve-1 Y41D4B.4 Y41E3.7 Y48G1C.8 Y50D7A.8 Y51F10.3 Y53F4B.18 Y54G11A.1 Y54G2A.26 Y56A3A.16 Y59A8B.21 Y71F9B.6 Y71G12B.13 Y75B8A.13 zfp-1 ZK524.4 ZK688.5 zyg-8 zyg-9

Gene set: mitochondrial envelope (GO:0005740)
